Set: giant cell glioblastoma
Species: Homo sapiens
Database: Harmonizome dataset DISEASES Text-mining Gene-Disease Association Evidence Scores
Description: A glioblastoma multiforme that is characterized by a prevalence of bizarre, multinucleated giant cells. (Human Disease Ontology, DOID_3074)
Set type: disease
Association: gene-disease associations from automated text-mining of biomedical literature
Measurement: association by text-mining

Genes (16):
AURKB, GFAP, BUB3, TP53, MDM2, SYP, BUB1B, S100P, PTEN, CD34, CDKN2A, NF1, MKI67, EGFR, PCNA, IDH1
